# NOMEGESTROL ACETATE

Organism: Homo sapiens
Source: Probes & Drugs

Targets (8):
- PGR (progesterone receptor): agonist; biochemical pActivity 8.04; drug target
- PDE4D (phosphodiesterase 4D): biochemical pActivity 4.85
- NR3C1 (nuclear receptor subfamily 3 group C member 1): biochemical pActivity 7.17
- ESR1 (estrogen receptor 1): modulator
- AR (androgen receptor): biochemical pActivity 7.7
- GABRA1 (gamma-aminobutyric acid type A receptor subunit alpha1): biochemical pActivity 5.48
- TGR: biochemical pActivity 4.35
- AMPC: biochemical pActivity 4.0
